# heparan sulfate proteoglycan binding

Organism: Homo sapiens
Source: Harmonizome dataset GO Molecular Function Annotations 2015
Set type: molecular function

Interacting selectively and non-covalently with a heparan sulfate proteoglycan, any proteoglycan containing heparan sulfate as the glycosaminoglycan carbohydrate unit. (Gene Ontology, GO_0043395)

Genes (16):
- AGRN (agrin)
- CFH (complement factor H)
- COMP (cartilage oligomeric matrix protein)
- FST (follistatin)
- GPC1 (glypican 1)
- GPC2 (glypican 2)
- GPC3 (glypican 3)
- GPC4 (glypican 4)
- GPC5 (glypican 5)
- GPC6 (glypican 6)
- HPSE2 (heparanase 2 (inactive))
- HRG (histidine rich glycoprotein)
- ITGAM (integrin subunit alpha M)
- LRRTM4 (leucine rich repeat transmembrane neuronal 4)
- SEMA5A (semaphorin 5A)
- SLIT1 (slit guidance ligand 1)

Link: http://amigo.geneontology.org/amigo/term/GO:0043395
